# ammonium excretion

Organism: Rattus norvegicus
Source: Gene Ontology annotations
Aspect: biological process
Evidence codes: ISO sequence orthology

The elimination of ammonium ions from an excretory cell.

Genes annotated directly (1):
- Rhcg (Rh family, C glycoprotein): involved in, ISO

Identifier: GO:0140734
Parent terms: is a excretion
